Atorvastatin Action Pathway
Homo sapiens, SMPDB, Enrichment Map gene sets

Identifier: SMP0000131

Genes (21):
- ACAT2 (acetyl-CoA acetyltransferase 2)
- CYP51A1 (cytochrome P450 family 51 subfamily A member 1)
- DHCR24 (24-dehydrocholesterol reductase)
- EBP (EBP cholestenol delta-isomerase)
- FDFT1 (farnesyl-diphosphate farnesyltransferase 1)
- FDPS (farnesyl diphosphate synthase)
- GGPS1 (geranylgeranyl diphosphate synthase 1)
- HMGCR (3-hydroxy-3-methylglutaryl-CoA reductase)
- HSD17B7 (hydroxysteroid 17-beta dehydrogenase 7)
- IDI1 (isopentenyl-diphosphate delta isomerase 1)
- LIPA (lipase A, lysosomal acid type)
- LSS (lanosterol synthase)
- MSMO1 (methylsterol monooxygenase 1)
- MVD (mevalonate diphosphate decarboxylase)
- MVK (mevalonate kinase)
- NSDHL (NAD(P) dependent 3-beta-hydroxysteroid dehydrogenase NSDHL)
- PMVK (phosphomevalonate kinase)
- SC5D (sterol-C5-desaturase)
- SOAT1 (sterol O-acyltransferase 1)
- SQLE (squalene epoxidase)
- TM7SF2 (transmembrane 7 superfamily member 2)
